alpha-linolenic acid metabolic process
Homo sapiens, Harmonizome dataset GO Biological Process Annotations 2015

The chemical reactions and pathways involving alpha-linolenic acid, an unsaturated omega-6 fatty acid that has the molecular formula C18H32O2. (Gene Ontology, GO_0036109)

Link: http://amigo.geneontology.org/amigo/term/GO:0036109
Set type: biological process

Genes (11):
- ACSL1 (acyl-CoA synthetase long chain family member 1)
- ELOVL5 (ELOVL fatty acid elongase 5)
- ELOVL2 (ELOVL fatty acid elongase 2)
- FADS1 (fatty acid desaturase 1)
- HSD17B4 (hydroxysteroid 17-beta dehydrogenase 4)
- FADS2 (fatty acid desaturase 2)
- ACOX1 (acyl-CoA oxidase 1)
- ABCD1 (ATP binding cassette subfamily D member 1)
- SCP2 (sterol carrier protein 2)
- ACOT8 (acyl-CoA thioesterase 8)
- ACAA1 (acetyl-CoA acyltransferase 1)
